Organism: Homo sapiens
Source: GenCC gene-disease validity submissions

Genes (1):
- UBE3C (ubiquitin protein ligase E3C): limited (autosomal recessive, Ambry Genetics); strong (autosomal recessive, Labcorp Genetics (formerly Invitae)) PMID:36401616; strong (autosomal recessive, PanelApp Australia) PMID:36401616

Disease: neurodevelopmental disorder with absent speech and movement and behavioral abnormalities
Identifier: MONDO:0859519
